Organism: Homo sapiens
Source: miEAA, NPInter precursor

microRNAs (1):
hsa-mir-30c-1

microRNA set: MGAT2
